Organism: Homo sapiens
Source: DIANA-TarBase v9

Targets supported by qCLASH (2):
- ARPC4 (actin related protein 2/3 complex subunit 4)
- MT-ND4 (mitochondrially encoded NADH dehydrogenase 4)

microRNA: hsa-miR-1910-3p
